PERK-mediated unfolded protein response (GO:0036499)
Homo sapiens, miEAA, GO Annotations indirect mature

microRNAs (74):
- hsa-miR-106a-5p
- hsa-miR-374a-5p
- hsa-miR-520d-3p
- hsa-miR-7156-5p
- hsa-miR-4273
- hsa-miR-1283
- hsa-miR-192-5p
- hsa-miR-218-5p
- hsa-miR-4645-3p
- hsa-miR-27b-3p
- hsa-miR-520b-3p
- hsa-miR-4777-3p
- hsa-miR-196b-5p
- hsa-miR-375-3p
- hsa-miR-20b-5p
- hsa-miR-4282
- hsa-miR-342-3p
- hsa-miR-17-5p
- hsa-miR-302e
- hsa-miR-302a-3p
- hsa-miR-302b-3p
- hsa-miR-135a-3p
- hsa-miR-30c-5p
- hsa-miR-520g-3p
- hsa-miR-5692a
- hsa-miR-30b-5p
- hsa-miR-3973
- hsa-miR-373-3p
- hsa-miR-4804-3p
- hsa-miR-20a-5p
- hsa-miR-96-5p
- hsa-miR-4677-5p
- hsa-miR-520f-3p
- hsa-miR-520a-3p
- hsa-miR-211-5p
- hsa-miR-27a-3p
- hsa-miR-302d-5p
- hsa-miR-106b-5p
- hsa-miR-6809-3p
- hsa-miR-144-3p
- hsa-miR-302b-5p
- hsa-miR-93-5p
- hsa-miR-130b-5p
- hsa-miR-376c-5p
- hsa-miR-376b-5p
- hsa-miR-21-5p
- hsa-miR-302c-3p
- hsa-miR-520e-3p
- hsa-miR-4753-3p
- hsa-miR-520c-3p
- hsa-miR-215-5p
- hsa-miR-372-3p
- hsa-miR-214-3p
- hsa-miR-520h
- hsa-miR-106b-3p
- hsa-miR-15b-5p
- hsa-miR-519d-3p
- hsa-miR-7845-5p
- hsa-miR-186-5p
- hsa-miR-155-5p
- hsa-miR-2117
- hsa-miR-222-3p
- hsa-miR-633
- hsa-miR-6739-3p
- hsa-miR-26b-5p
- hsa-miR-548c-3p
- hsa-miR-875-5p
- hsa-miR-526b-3p
- hsa-miR-132-5p
- hsa-miR-302d-3p
- hsa-miR-153-3p
- hsa-miR-142-5p
- hsa-miR-335-5p
- hsa-miR-4720-3p
